3rd branchial arch endoderm
Mus musculus, Alliance of Genome Resources curated wild-type expression

Identifier: EMAPA:16401
Parent terms: is a branchial arch endoderm; part of 3rd branchial arch
Aspect: anatomical structure

Genes expressed here (11):
- Bmp4 (bone morphogenetic protein 4): (TS17, knock-in reporter) PMID:16517216
- Cdh1 (cadherin 1): (TS14, immunohistochemistry) PMID:29471585; (TS15, immunohistochemistry) PMID:29471585
- Edn1 (endothelin 1): (TS15, RNA in situ) PMID:25725491
- Itgb1 (integrin beta 1 (fibronectin receptor beta)): (TS15, immunohistochemistry) PMID:29471585; (TS14, immunohistochemistry) PMID:29471585
- Larp1 (La ribonucleoprotein 1, translational regulator): (TS17, RNA in situ) PMID:10878606
- Nkx2-6 (NK2 homeobox 6): (TS16, RNA in situ) PMID:9486544
- Nog (noggin): (TS17, knock-in reporter) PMID:16517216
- Prkcz (protein kinase C, zeta): (TS15, immunohistochemistry) PMID:29471585
- Ret (ret proto-oncogene): (TS15, RNA in situ) PMID:8306871
- Ripply3 (ripply transcriptional repressor 3): (TS15, RNA in situ) PMID:29471585; (TS14, RNA in situ) PMID:29471585
- Tbx1 (T-box 1): (TS15, immunohistochemistry) PMID:29471585; (TS15, knock-in reporter) PMID:11971873
